thiomorpholine-carboxylate dehydrogenase activity
Gallus gallus, Gene Ontology annotations

Catalysis of the reaction: NAD(P)+ + thiomorpholine-3-carboxylate = NAD(P)H + 3,4-dehydro-1,4-thiomorpholine-3-carboxylate.

Identifier: GO:0047127
Parent terms: is a oxidoreductase activity, acting on the CH-NH group of donors, NAD or NADP as acceptor
Aspect: molecular function
Evidence codes: IEA electronic annotation

Genes annotated directly (1):
- CRYM (crystallin mu): enables, IEA
